Organism: Homo sapiens
Source: miEAA, miRTarBase mature

microRNAs (87):
hsa-miR-1207-3p, hsa-miR-1245a, hsa-miR-1262, hsa-miR-1275, hsa-miR-1293, hsa-miR-1296-5p, hsa-miR-1299, hsa-miR-138-5p, hsa-miR-185-5p, hsa-miR-215-3p, hsa-miR-2909, hsa-miR-296-3p, hsa-miR-3134, hsa-miR-3150b-3p, hsa-miR-3158-3p, hsa-miR-3165, hsa-miR-3179, hsa-miR-3202, hsa-miR-33a-5p, hsa-miR-34a-5p, hsa-miR-34c-5p, hsa-miR-363-5p, hsa-miR-3688-5p, hsa-miR-3936, hsa-miR-4271,
hsa-miR-4306, hsa-miR-4433a-3p, hsa-miR-4446-3p, hsa-miR-4447, hsa-miR-4472, hsa-miR-4483, hsa-miR-449a, hsa-miR-449b-5p, hsa-miR-4525, hsa-miR-4533, hsa-miR-4534, hsa-miR-4644, hsa-miR-4665-5p, hsa-miR-4693-3p, hsa-miR-4701-3p, hsa-miR-4723-5p, hsa-miR-4725-3p, hsa-miR-4743-3p, hsa-miR-4747-5p, hsa-miR-4751, hsa-miR-4768-3p, hsa-miR-4784, hsa-miR-5010-5p, hsa-miR-5088-5p, hsa-miR-513a-5p,
hsa-miR-5192, hsa-miR-5196-5p, hsa-miR-520a-5p, hsa-miR-525-5p, hsa-miR-548au-3p, hsa-miR-5698, hsa-miR-574-5p, hsa-miR-6077, hsa-miR-6128, hsa-miR-625-5p, hsa-miR-644a, hsa-miR-6736-5p, hsa-miR-6741-5p, hsa-miR-6745, hsa-miR-6756-5p, hsa-miR-6766-5p, hsa-miR-6773-3p, hsa-miR-6780b-5p, hsa-miR-6786-5p, hsa-miR-6804-5p, hsa-miR-6821-3p, hsa-miR-6825-5p, hsa-miR-6847-5p, hsa-miR-6861-3p, hsa-miR-6870-5p,
hsa-miR-6888-3p, hsa-miR-6888-5p, hsa-miR-7106-5p, hsa-miR-7109-5p, hsa-miR-7111-5p, hsa-miR-765, hsa-miR-8079, hsa-miR-8082, hsa-miR-875-3p, hsa-miR-891a-3p, hsa-miR-92a-1-5p, hsa-miR-92a-2-5p

microRNA set: FOSL1
